Organism: Homo sapiens
Source: miEAA, GO Annotations indirect mature

microRNAs (49):
- hsa-miR-5196-5p
- hsa-miR-2052
- hsa-miR-302d-3p
- hsa-miR-133a-3p
- hsa-miR-206
- hsa-miR-654-3p
- hsa-miR-4310
- hsa-miR-3675-3p
- hsa-miR-20a-3p
- hsa-miR-372-3p
- hsa-miR-6828-5p
- hsa-let-7d-5p
- hsa-miR-6079
- hsa-miR-217-5p
- hsa-miR-19a-5p
- hsa-miR-3154
- hsa-miR-19b-2-5p
- hsa-miR-34a-5p
- hsa-miR-34a-3p
- hsa-miR-7515
- hsa-miR-520f-5p
- hsa-miR-7157-5p
- hsa-miR-6819-3p
- hsa-miR-129-5p
- hsa-miR-4659b-5p
- hsa-miR-369-5p
- hsa-miR-19b-1-5p
- hsa-miR-4777-3p
- hsa-miR-335-5p
- hsa-miR-5590-5p
- hsa-miR-671-5p
- hsa-miR-19a-3p
- hsa-miR-638
- hsa-miR-4776-3p
- hsa-miR-93-5p
- hsa-miR-124-5p
- hsa-miR-6728-3p
- hsa-miR-5701
- hsa-miR-4747-5p
- hsa-miR-26b-5p
- hsa-miR-3617-3p
- hsa-miR-6877-3p
- hsa-miR-196a-5p
- hsa-miR-124-3p
- hsa-miR-196b-3p
- hsa-miR-10b-5p
- hsa-miR-548c-3p
- hsa-miR-4659a-5p
- hsa-miR-9500

microRNA set: cellular response to corticotropin-releasing hormone stimulus (GO:0071376)
